mmu-miR-5710
Mus musculus, DIANA-TarBase v9

Targets supported by HITS-CLIP (19):
Bscl2, Btg2, Ccn2, Cct6a, Cse1l, Grwd1, Itga3, Kmt2a, Patl1, Rab8b, Rpl22, Setd5, Smarcd2, Spag9, Tgfbr1, Wee1, Xaf1, Zfand5, Zfp280b
